Organism: Homo sapiens
Source: Harmonizome dataset DisGeNET Gene-Disease Associations
Set type: disease
Association: gene-disease associations curated from genetic association studies
Measurement: genetic association by data aggregation from genome-wide association and other genetic association studies

Genes (2233):
AAAS, AACS, AADAC, AATF, ABCA1, ABCA2, ABCB1, ABCB4, ABCB6, ABCC1, ABCC3, ABCC4, ABCG2, ACADM, ACAT1, ACHE, ACIN1, ACKR1, ACKR3, ACO1, ACTB, ACTG1, ACTN4, ACTR1B, ACVRL1,
ACY1, ACY3, ADAM10, ADAM12, ADAM17, ADAM23, ADAMTS13, ADAP1, ADCY2, ADCYAP1, ADCYAP1R1, ADGRB1, ADH1A, ADH7, ADIPOQ, ADK, ADM, ADRA2A, ADRB2, ADRB3, AGER, AGO1, AGO2, AGRP, AGT,
AGTPBP1, AHCY, AHI1, AHR, AHSA1, AIMP2, AIPL1, AJAP1, AKR1B1, AKT1, AKT2, AKT3, ALB, ALCAM, ALDH1A1, ALDH1A2, ALDH1A3, ALDOC, ALK, ALKAL2, ALOX12, ALOX15, ALOX5, ALPI, ALPP,
ALX3, AMACR, AMBRA1, ANG, ANGPT2, ANK2, ANXA1, ANXA2, ANXA5, APAF1, APBB1, APBB2, APC, APEH, APH1A, APLN, APLP1, APLP2, APOA1, APOBEC3B, APOC1, APOD, APOE, APP, APRT,
APTX, AR, ARC, ARF3, ARFGEF2, ARG1, ARG2, ARHGAP24, ARHGEF18, ARHGEF2, ARHGEF7, ARID1A, ARID1B, ARID3B, ARMC12, ARNT2, ARR3, ARRB2, ARSA, ARSF, ARSH, ARTN, ASAH2, ASCC1, ASCL1,
ASH1L, ASIC1, ASIC2, ASIC3, ASIC4, ASPA, ASPH, ASPSCR1, ASXL3, ATAT1, ATE1, ATF1, ATF2, ATF3, ATF4, ATG5, ATG7, ATL1, ATM, ATN1, ATP13A2, ATP2B4, ATP7A, ATR, ATRAID,
ATRX, ATXN2, ATXN3, ATXN8, AURKA, AURKB, AVP, AXIN2, AXL, B2M, B3GAT1, B3GNT3, B4GALNT1, B4GALT3, BACE1, BACH1, BACH2, BAD, BAG2, BAG3, BAK1, BAMBI, BAP1, BARD1, BAX,
BAZ2A, BBC3, BBS2, BCAR1, BCHE, BCL11A, BCL11B, BCL2, BCL2L11, BCL2L2, BCL2L2-PABPN1, BCO1, BCOR, BCR, BCS1L, BDNF, BECN1, BEX3, BEX4, BGLAP, BGN, BIK, BIN1, BIRC5, BIRC6,
BIRC7, BLK, BLM, BMAL1, BMI1, BMP2, BMP4, BMP6, BMPR2, BNIP3, BPTF, BRAF, BRCA1, BRD4, BRINP1, BRK1, BSG, BTG2, BTK, BTRC, C1D, C1orf52, C1QBP, C1QL1, C5,
C5AR1, C9orf72, CA1, CA11, CA2, CA8, CA9, CABIN1, CACNA1C, CACYBP, CADM1, CALB1, CALCA, CALCR, CALM1, CALM2, CALM3, CALR, CAMK2B, CAMK2G, CAMK4, CAMKK2, CAMKMT, CAMP, CAMSAP2,
CAMTA1, CAPG, CASP1, CASP10, CASP2, CASP3, CASP4, CASP8, CASP9, CASR, CAST, CASZ1, CAT, CAV1, CAVIN3, CBLIF, CBS, CBX8, CC2D1A, CCAR2, CCDC174, CCK, CCL18, CCL2, CCL20,
CCL5, CCL7, CCM2, CCN2, CCNB1, CCND1, CCND2, CCNE1, CCNG2, CCNT1, CCR2, CCR5, CCR6, CCT4, CD14, CD177, CD19, CD1A, CD226, CD24, CD248, CD274, CD276, CD2AP, CD34,
CD38, CD4, CD40, CD40LG, CD44, CD46, CD47, CD59, CD68, CD80, CD81, CD82, CD86, CD8A, CD9, CD99, CDA, CDC20, CDC25B, CDC42, CDC6, CDCA2, CDCA5, CDH1, CDH13,
CDH2, CDH5, CDK1, CDK11A, CDK11B, CDK2, CDK4, CDK5, CDK5R1, CDK6, CDK7, CDK9, CDKL1, CDKL5, CDKN1A, CDKN1B, CDKN1C, CDKN2A, CDKN2B, CDKN2C, CDKN2D, CDKN3, CEACAM5, CEBPA, CEBPD,
CEBPZ, CEND1, CENPE, CENPS, CENPS-CORT, CERK, CERS1, CES2, CFC1, CFL1, CFLAR, CHAC1, CHAF1A, CHAT, CHD5, CHD9, CHEK1, CHEK2, CHERP, CHGA, CHGB, CHKA, CHL1, CHM, CHMP2B,
CHN1, CHN2, CHP1, CHPT1, CHRDL2, CHRNA3, CHRNA4, CHRNA7, CIB1, CIC, CIITA, CIP2A, CIRSR, CISD1, CISD2, CKAP4, CLCN4, CLEC4D, CLMN, CLN3, CLOCK, CLPB, CLTA, CLTC, CLU,
CLYBL, CMA1, CMKLR1, CMPK2, CMYA5, CNBP, CNMD, CNN1, CNOT1, CNR1, CNR2, CNTF, COASY, COL11A2, COL18A1, COL5A2, COMMD1, COMMD3-BMI1, COMT, COPS4, CORT, COX8A, COXFA4L2, CPD, CPQ,
CPZ, CRABP1, CRABP2, CRBN, CREB1, CREBBP, CREM, CRH, CRHR1, CRISP2, CRK, CRKL, CRLF1, CRMP1, CRP, CRYAB, CRYGC, CRYZ, CSF1, CSF1R, CSF2, CSF3, CSF3R, CSH1, CSH2,
CSK, CSNK1E, CST3, CTAG1A, CTAG1B, CTBP2, CTCF, CTCFL, CTH, CTLA4, CTNNA2, CTNNB1, CTNNBIP1, CTNNBL1, CTSB, CTSD, CTSL, CTTNBP2, CUL1, CUL7, CUL9, CUX1, CX3CL1, CX3CR1, CXADR,
CXCL10, CXCL12, CXCL13, CXCL8, CXCR4, CYBB, CYGB, CYLD, CYP19A1, CYP26A1, CYP26B1, CYP2D6, CYP3A4, CYP3A5, CYTL1, DAB1, DAP, DAPK1, DAPK2, DAPK3, DAXX, DBH, DCC, DCDC2, DCK,
DCLK1, DCLK3, DCN, DCTN4, DCTN6, DCX, DDC, DDI1, DDIT3, DDT, DDX1, DDX4, DEAF1, DECR1, DENR, DEPDC5, DEPP1, DES, DFFA, DFFB, DGCR2, DHCR24, DHDDS, DHPS, DHRS3,
DHX58, DHX9, DIABLO, DICER1, DIO3, DISC1, DKK1, DKK3, DLD, DLG4, DLGAP1, DLGAP5, DLK1, DLL1, DMBT1, DNAAF4, DNAH8, DNAJC10, DNAJC11, DNASE1, DNER, DNLZ, DNM1L, DNM2, DNMT3B,
DOCK4, DOT1L, DPP6, DPYS, DPYSL2, DPYSL3, DRD2, DSC3, DTNBP1, DTYMK, DUSP13B, DUSP2, DUSP23, DUSP26, DUSP5, DUSP6, DVL1, DVL3, DYNLL1, E2F1, E2F2, E2F3, E2F4, E2F5, EBF1,
EBI3, EBP, ECE1, ECE2, ECEL1, EDC3, EDIL3, EDN1, EDNRA, EDNRB, EEF1E1, EEF2, EFNB2, EFNB3, EFS, EGF, EGFR, EGLN3, EGR1, EGR2, EHMT2, EIF2AK2, EIF2AK3, EIF3I, EIF4G2,
EIF5A, EIF6, ELAVL2, ELAVL4, ELF4, ELK1, ELOC, ELP1, EML4, EMP3, ENC1, ENDOG, ENDOU, ENO1, ENO2, ENPP2, EPAS1, EPCAM, EPHA2, EPHA3, EPHB1, EPHB2, EPHB6, EPO, EPOR,
ERAL1, ERAP2, ERBB2, ERBB3, ERBB4, ERCC1, ERCC4, ERCC5, ERCC6, ERCC8, ERN1, ERP44, ERRFI1, ERVW-1, ESCO1, ESR1, ESR2, ESRRA, ETFA, ETS1, ETV1, ETV4, ETV5, EVI5, EWSR1,
EXOSC6, EXTL1, EYA2, EZH2, F10, F2R, F2RL1, F2RL3, F3, F9, FABP7, FAIM2, FAM107A, FAM163A, FAM3B, FANCL, FAS, FASLG, FBXL5, FBXO5, FBXW11, FBXW4, FCGR2A, FCGR3A, FCGR3B,
FCN2, FDXR, FFAR1, FGA, FGF1, FGF13, FGF2, FGF21, FGF6, FGF8, FGFR1, FGFR2, FGFR3, FGFR4, FH, FHIT, FHL2, FIG4, FKBP4, FLI1, FLNB, FLOT1, FLT1, FLT3, FLT3LG,
FLT4, FMR1, FN1, FNDC5, FOS, FOSB, FOSL1, FOXD3, FOXM1, FOXO1, FOXO3, FOXP1, FOXP2, FOXR1, FPR1, FRMD7, FRS2, FRYL, FST, FTH1, FTMT, FTO, FUBP1, FUS, FXN,
FYN, FZD1, FZD5, FZD6, G6PC1, G6PD, GAB2, GABPA, GABRB2, GABRB3, GAD1, GADD45A, GADD45B, GADL1, GAL, GALNT14, GALNT9, GALR2, GAP43, GAPDH, GAREM2, GART, GAS1, GATA2, GATA3,
GATA4, GATD3, GBA1, GCA, GCG, GCH1, GCHFR, GCLC, GCLM, GCNT1, GDAP1, GDE1, GDF1, GDF2, GDF5, GDNF, GDPD5, GEM, GFAP, GFRA2, GFRA3, GGNBP2, GH1, GHRH, GIGYF1,
GJA1, GJA5, GJB2, GLB1, GLDC, GLI1, GLI2, GLI3, GLP1R, GLRX, GLS, GLS2, GLUD2, GMCL1, GMCL2, GMEB1, GNAS, GNB2, GOLPH3, GORASP1, GPA33, GPC2, GPC3, GPM6A, GPX1,
GRAP2, GRB10, GRB2, GREM1, GRHL1, GRIA2, GRK2, GRM1, GRM2, GRM3, GRM5, GRM8, GRN, GRP, GRPR, GSK3B, GSR, GSTK1, GSTM1, GSTO1, GSTP1, GSTZ1, GTF2H1, GTSE1, GUCY2D,
GUSB, GYPE, H1-2, H4C1, H4C11, H4C12, H4C13, H4C14, H4C15, H4C16, H4C2, H4C3, H4C4, H4C5, H4C6, H4C8, H4C9, HACE1, HAS3, HBB, HBEGF, HCAR3, HCFC1, HCLS1, HCN3,
HCRTR1, HDAC1, HDAC10, HDAC11, HDAC2, HDAC3, HDAC4, HDAC5, HDAC6, HDAC8, HDAC9, HDX, HENMT1, HERC2, HES1, HES2, HES4, HES5, HEXIM1, HEY1, HFE, HGF, HGS, HHAT, HHIP,
HIC1, HIF1A, HIPK2, HK2, HLA-A, HLA-B, HLA-C, HLA-E, HLA-G, HMGA1, HMGA2, HMGB1, HMOX1, HNF4A, HNRNPA1, HNRNPC, HNRNPDL, HNRNPK, HNRNPR, HOXA7, HOXB1, HOXB2, HOXB3, HOXB4, HOXB5,
HOXB6, HOXB7, HOXB8, HOXB9, HOXC6, HOXC9, HOXD1, HOXD13, HOXD8, HOXD9, HP, HPCAL1, HPGDS, HPR, HPRT1, HPSE, HRAS, HSD17B6, HSF1, HSP90AA1, HSP90B1, HSPA14, HSPA1A, HSPA1B, HSPA2,
HSPA4, HSPA5, HSPA8, HSPA9, HSPB1, HSPB2, HSPB3, HSPB6, HSPB8, HSPD1, HSPE1, HTR1A, HTR1B, HTR2A, HTR2C, HTR4, HTR7, HTRA2, HTT, IAPP, IARS1, ICA1, ICAM1, ICAM2, ID2,
ID3, IDE, IFI27, IFIH1, IFIT2, IFNA1, IFNA13, IFNA2, IFNAR1, IFNAR2, IFNB1, IFNG, IGF1, IGF1R, IGF2, IGF2BP1, IGFBP2, IGFBP3, IGFBP4, IGFBP5, IGFBP6, IGFBP7, IL11, IL12A, IL12RB1,
IL13, IL15, IL18, IL18R1, IL1A, IL1B, IL2, IL21, IL22, IL24, IL2RA, IL2RB, IL3, IL31RA, IL4, IL6, IL6R, IL7, IL7R, ILK, IMMT, IMP3, INCENP, ING1, ING2,
INSM1, INSR, INSRR, INTS6, IQCJ, IQGAP1, IRAK1, IREB2, IRF1, IRF2, IRS1, IRS2, ISG15, ISL1, ITGA2, ITGA2B, ITGA3, ITGA4, ITGA5, ITGAV, ITIH4, ITLN1, ITM2B, ITPR1, ITPR2,
ITPR3, ITSN1, JAG1, JAK2, JMJD6, JUN, JUNB, JUND, KANK2, KAT2B, KCNH2, KCNH4, KCNH8, KCNIP3, KCNJ2, KCNJ3, KCNJ5, KCNQ4, KDM1A, KDM2B, KDM3A, KDM4B, KDM5B, KDM6B, KDR,
KHDRBS1, KHSRP, KIDINS220, KIF1A, KIF1B, KIF3C, KIF5B, KIFBP, KIR2DL2, KIR2DS2, KIR3DL1, KIT, KITLG, KLC1, KLF4, KLF6, KLF9, KLK3, KLRC4-KLRK1, KLRK1, KMT2A, KNG1, KRAS, KRIT1, KRT1,
KRT19, KRT20, KRT6A, L1CAM, LAG3, LAMC2, LAMTOR1, LAP3, LBR, LCMT1, LDHA, LDHB, LDHC, LDLR, LEF1, LEMD2, LEP, LEPR, LGALS1, LGALS3, LGALS3BP, LGALS4, LGALS7, LGALS7B, LGI1,
LGMN, LGR5, LIF, LIFR, LIG1, LIG3, LIG4, LILRB1, LIMK2, LIN28A, LIN28B, LINC02210-CRHR1, LMAN2, LMNA, LMO1, LMO3, LMO4, LNPEP, LOC102724023, LOC102724250, LOC105371045, LOC105375355, LOXL3, LPAR1, LRG1,
LRP1, LRP10, LRP8, LRRC17, LRRC4, LRRK2, LRRN1, LRRN3, LRSAM1, LTA, LYAR, LYN, LYPD5, LZIC, MAD1L1, MAD2L1, MADD, MAFK, MAG, MAGEA1, MAGEA3, MAGED4, MAGED4B, MAGT1, MANF,
MAOA, MAOB, MAP1B, MAP1LC3B, MAP2, MAP2K1, MAP2K4, MAP2K7, MAP3K12, MAP3K5, MAPK1, MAPK10, MAPK14, MAPK3, MAPK7, MAPK8, MAPK9, MAPKAP1, MAPKAPK2, MAPT, MARCKS, MARCKSL1, MASTL, MAT1A, MAT2A,
MAT2B, MATK, MATR3, MAX, MAZ, MB, MBD2, MCAM, MCAT, MCF2L2, MCHR1, MCHR2, MCL1, MCM7, MCPH1, MCRS1, MCTS1, MCU, MDK, MDM2, MDM4, MECP2, MED25, MEGF10, MEIS1,
MEIS2, MELK, MEMO1, MEN1, MET, METAP2, MFAP1, MFGE8, MFN2, MFSD12, MGAT2, MGAT5, MGAT5B, MGLL, MGMT, MGST1, MIA, MICA, MICOS10-NBL1, MIF, MLANA, MLF1, MME, MMP14, MMP2,
MMP20, MMP9, MMRN1, MMUT, MNAT1, MNX1, MOK, MOS, MPHOSPH6, MPHOSPH9, MPPED2, MPST, MPZ, MRC1, MRE11, MRPL28, MS4A1, MSC, MSH2, MSH3, MSH6, MSI1, MSR1, MSRA, MSX1,
MT-CO2, MT3, MTAP, MTDH, MTG1, MTHFR, MTHFS, MTOR, MTR, MUC1, MVP, MXD1, MXD3, MXI1, MYB, MYBL2, MYC, MYCL, MYCN, MYD88, MYEOV, MYO10, MYO5A, MYOG, MZB1,
MZF1, N4BP1, NAA50, NAALADL1, NACC1, NAGLU, NAMPT, NANS, NAP1L1, NAT1, NAV1, NAV2, NBAS, NBL1, NBPF1, NBPF14, NCAM1, NCAN, NCKAP1, NCOA7, NCOR2, NCS1, NCSTN, NDEL1, NDN,
NDRG1, NDRG2, NDUFAF2, NDUFB11, NDUFV2, NECTIN1, NEDD9, NEFH, NEFL, NEGR1, NELL1, NELL2, NEO1, NES, NEU4, NEUROD1, NEUROG1, NEUROG2, NF1, NF2, NFATC2, NFE2L1, NFE2L2, NFIA, NFIB,
NFIC, NFIX, NFKB1, NFYB, NGB, NGF, NGFR, NGRN, NHLH1, NHLH2, NIF3L1, NKAIN2, NKX2-1, NKX2-2, NLGN3, NLK, NLN, NLRP1, NLRP3, NMB, NME1, NME1-NME2, NME2, NME3, NME4,
NMNAT2, NNAT, NNMT, NOA1, NOL3, NOP53, NOS1, NOS2, NOTCH1, NOTCH2, NOTCH3, NOVA2, NOX4, NPAS4, NPC1, NPDC1, NPFF, NPFFR2, NPM1, NPPA, NPRL3, NPTX2, NPY, NPY1R, NPY2R,
NPY5R, NQO1, NQO2, NR0B1, NR0B2, NR1I2, NR1I3, NR2E1, NR3C1, NR4A2, NR4A3, NRAS, NRDC, NRF1, NRG1, NRGN, NRIP1, NRP1, NRP2, NRSN1, NSD1, NSF, NT5C2, NT5C3A, NT5E,
NTF3, NTN1, NTN4, NTRK1, NTRK2, NTRK3, NTS, NUBP1, NUCB2, NUCLEOLIN, NUMBL, NUP62, NUP98, NXF1, NXT1, OAZ1, OAZ2, OCA2, ODC1, OGDH, OPN4, OPRK1, OPRL1, OPRM1, OPTN,
OSBPL1A, OSCP1, OSM, OTUD4, OXA1L, OXT, OXTR, P2RX1, P2RX2, P2RX3, P2RX4, P2RX5, P2RX6, P2RX7, P2RY1, P2RY2, P2RY4, P2RY6, P4HB, PA2G4, PABPC1, PABPC4, PACC1, PACRG, PADI4,
PAEP, PAG1, PAH, PAK4, PAK5, PAM, PANK2, PARK7, PARN, PARP1, PARP2, PARP3, PAWR, PAX3, PBX1, PCDH7, PCDHB1, PCF11, PCLAF, PCMT1, PCNA, PCNP, PCSK1, PCSK6, PDCD1,
PDGFA, PDGFRA, PDGFRB, PDIA2, PDIA3, PDIK1L, PDK1, PDLIM5, PDPN, PDXP, PDYN, PEA15, PEBP1, PECAM1, PEG3, PENK, PER1, PER2, PER3, PES1, PEX14, PFKFB3, PGF, PGK1, PGP,
PGRMC1, PHB1, PHF20, PHF6, PHGDH, PHLDA1, PHOX2A, PHOX2B, PI15, PIAS2, PIK3C2B, PIK3CA, PIK3CB, PIK3CD, PIK3CG, PIK3R1, PIK3R2, PIM1, PIN1, PINK1, PIP, PITX3, PIWIL1, PIWIL4, PKMYT1,
PKNOX1, PLA2G1B, PLA2G2A, PLA2G4A, PLA2G6, PLAAT4, PLAT, PLB1, PLCB1, PLEKHG5, PLK1, PLK4, PLXNA2, PMAIP1, PML, PNMT, PNOC, PNP, PNPLA6, PNPT1, POLDIP2, POM121, POMC, POMGNT1, POSTN,
POU4F1, POU4F2, POU5F1, PPARA, PPARD, PPARG, PPARGC1A, PPM1D, PPP1R11, PPP1R12A, PPP1R13L, PPP1R15A, PPP1R2C, PPP2CA, PPP2R2B, PPP3CB, PPP3R1, PPP5C, PPT1, PRAF2, PRB1, PRB2, PRDM2, PRDX1, PRDX2,
PRDX3, PRDX5, PREP, PRICKLE1, PRICKLE2, PRIMA1, PRKAA1, PRKAA2, PRKAB1, PRKAR1A, PRKCA, PRKCB, PRKCE, PRKCI, PRKDC, PRKN, PRL, PRMT1, PRNP, PROM1, PROX1, PRPF31, PRPH, PRPS1, PRRT2,
PRSS55, PRUNE1, PRUNE2, PSEN1, PSEN2, PSENEN, PSIP1, PSMC5, PSMD4, PSMD9, PSMG1, PTBP1, PTBP2, PTCH1, PTCH2, PTEN, PTGDR, PTGER2, PTGES, PTGS2, PTH1R, PTHLH, PTK2, PTK2B, PTMA,
PTN, PTP4A3, PTPA, PTPN1, PTPN11, PTPN14, PTPN22, PTPN5, PTPN6, PTPRA, PTPRC, PTPRD, PTPRF, PTPRT, PVALB, PVR, PXN, PYCARD, QPCT, QPRT, QRICH1, QRSL1, QSOX2, RAB10, RAB15,
RAB1A, RAB1B, RAB29, RAB40B, RAB6B, RAB7A, RAB7B, RAB8A, RABGEF1, RAC1, RACK1, RAD51, RAD52, RAE1, RAF1, RAG1, RALBP1, RALYL, RAMP1, RAN, RAP1A, RAP1B, RAP2B, RAPGEF1, RAPGEF3,
RAPGEF4, RARA, RARB, RARG, RARRES2, RASGRF1, RASL11B, RASSF1, RASSF10, RASSF5, RASSF6, RASSF7, RB1, RBBP4, RBL2, RBM14, RBM14-RBM4, RBM3, RBP7, RBPJ, RBX1, RCAN1, RCBTB2, RD3, RDM1,
RECK, REEP3, REL, RELA, RELN, RENBP, REST, RET, RETN, RFC1, RFC2, RFX1, RGS14, RGS16, RGS2, RGS4, RGS5, RGS6, RHD, RHO, RHOT1, RHOV, RIOX2, RIPK1, RITA1,
RNF11, RNF19A, RNF8, RNH1, RNPEP, ROBO2, ROCK1, ROCK2, ROR1, ROR2, RORA, RORB, ROS1, RP1, RPE65, RPS6KA3, RPS6KB1, RPSA, RRBP1, RRM2B, RRP1, RRP1B, RSAD2, RSRC1, RTEL1,
RTL1, RTN4R, RUNX1, RUNX2, RUNX3, RXRA, RXRB, RYR2, S100A1, S100A10, S100A12, S100A4, S100A6, S100B, S1PR1, S1PR2, SAA1, SAA2, SART1, SART3, SBNO1, SBNO2, SCAPER, SCG2, SCG3,
SCGB3A1, SCN10A, SCN1A, SCN7A, SCNN1A, SCO2, SCT, SDC1, SDHA, SDHAF2, SDHB, SDHC, SDHD, SDS, SEC14L2, SEC14L3, SEC61B, SEL1L, SELE, SELENOS, SELP, SELPLG, SEMA3A, SEMA3B, SEMA6A,
SENP1, SEPTIN1, SERF2, SERPINA5, SERPINE1, SERPINE2, SERPING1, SERPINH1, SESN2, SET, SETD2, SFPQ, SFRP1, SGCB, SGK1, SGSM3, SH2B1, SH2D3C, SH2D5, SHBG, SHC1, SHC3, SHF, SHMT2, SIAH1,
SIGLEC7, SIN3A, SIRPA, SIRT1, SIRT4, SIRT5, SIRT6, SIX1, SKIL, SKP1, SKP2, SLC11A1, SLC11A2, SLC12A3, SLC12A9, SLC16A1, SLC18A1, SLC18A2, SLC19A1, SLC1A1, SLC1A5, SLC23A2, SLC25A1, SLC25A21, SLC25A27,
SLC2A1, SLC2A3, SLC30A10, SLC30A3, SLC31A1, SLC34A2, SLC39A8, SLC3A2, SLC44A1, SLC45A1, SLC52A1, SLC52A2, SLC5A5, SLC6A2, SLC6A3, SLC6A4, SLC6A8, SLC8A3, SLC9A6, SLCO6A1, SLFN11, SLIT2, SLPI, SMAD2, SMAD4,
SMAD7, SMARCA4, SMARCB1, SMC2, SMG1, SMN1, SMN2, SMO, SMOC1, SMOX, SMR3B, SMS, SMUG1, SNAI2, SNAP23, SNAP25, SNCA, SNCAIP, SNCB, SNRPN, SNURF, SNW1, SOCS1, SOCS3, SOD1,
SOD2, SOD3, SORL1, SOS1, SOX10, SOX2, SOX5, SOX6, SOX9, SP1, SP3, SPARC, SPART, SPG7, SPHK1, SPHK2, SPINK1, SPP1, SPR, SPTBN1, SPZ1, SQSTM1, SRC, SRCIN1, SREBF1,
SREBF2, SRGAP3, SRSF1, SRSF3, SRSF6, SSBP1, SSR2, SST, SSTR2, SSX2, SSX2B, SSX4, SSX4B, ST8SIA1, ST8SIA2, ST8SIA4, STAB1, STAG2, STAT1, STAT2, STAT3, STAT4, STAT5A, STAT5B, STAU1,
STC2, STIM1, STIM2, STK11, STK25, STMN1, STMN2, STMN4, SUB1, SUCLA2, SUGCT, SULF2, SULT1C2, SUMO1, SUZ12, SYK, SYN1, SYNCRIP, SYNJ1, SYNM, SYP, SYT1, SYVN1, TAC1, TACR1,
TAF12, TAF13, TAF2, TAFAZZIN, TAP1, TAP2, TAPBP, TARDBP, TAS2R10, TAS2R13, TAS2R16, TAT, TBC1D9, TBCEL, TBP, TBPL1, TBX2, TBX5, TBXA2R, TCERG1, TCF3, TCF4, TCF7, TEAD4, TEK,
TENM2, TERF2, TERF2IP, TERT, TESC, TFAP2B, TFAP2C, TFAP2E, TFAP4, TFE3, TFEB, TFPI2, TFRC, TGFA, TGFB1, TGFB2, TGFBR1, TGFBR3, TGFBR3L, TGM2, TH, THBS1, THBS2, THPO, THRA,
THY1, TIAM1, TICAM2, TIMP1, TIMP2, TIMP3, TIPE2, TLE1, TLK2, TLR2, TLR3, TLR4, TLR9, TLX1, TLX2, TMED2, TMED7, TMED7-TICAM2, TMEM132D, TMEM59, TMEM97, TMOD1, TMSB10, TMSB15A, TMSB15B,
TMSB4X, TNC, TNF, TNFAIP1, TNFRSF10B, TNFRSF10C, TNFRSF10D, TNFRSF1B, TNFRSF25, TNFRSF8, TNFRSF9, TNFSF10, TNFSF11, TNFSF9, TNIP1, TNKS, TOB1, TOP1, TOP2B, TOR2A, TP53, TP53BP2, TP53INP1, TP63, TP73,
TPCN1, TPD52, TPH1, TPI1, TPM3, TPP1, TPPP, TPPP2, TPPP3, TPX2, TRAF2, TRAP1, TRAT1, TREX1, TRH, TRIB3, TRIM13, TRIM16, TRIM24, TRIM32, TRIM59, TRPA1, TRPC1, TRPC3, TRPM2,
TRPM7, TRPM8, TRPV1, TSACC, TSC1, TSC2, TSPAN3, TSPAN31, TSPAN5, TSPAN8, TSPO, TSPYL2, TTR, TUBB2B, TUBB3, TUBB4A, TWIST1, TWSG1, TXN, TXNDC17, TXNDC5, TXNIP, TXNRD1, TYMP, TYMS,
TYR, TYRP1, UBA7, UBB, UBE2C, UBE2I, UBE2N, UBE3A, UBE3B, UBE4A, UBE4B, UBL5, UBQLN1, UBXN11, UCHL1, UCK1, UCK2, UCP2, UCP3, ULK1, UNC45A, UNC5D, UQCRFS1, URGCP, USO1,
USP14, USP24, USP7, USP9X, UTRN, UVRAG, VANGL2, VAV1, VCAM1, VCAN, VCX3A, VDAC1, VDR, VEGFA, VEGFD, VGF, VHL, VIM, VIP, VIPR1, VIPR2, VMA22, VPS35, VRK2, VTN,
WARS1, WARS2, WAS, WASF3, WASHC5, WDR26, WDR5, WDTC1, WEE1, WIF1, WLS, WNK1, WNT1, WNT3, WNT3A, WNT5A, WNT7A, WSB1, WT1, WWC1, WWOX, WWTR1, XAB2, XAF1, XBP1,
XCL1, XIAP, XK, XPA, XPNPEP1, XPO5, XPR1, XRCC6, XRN1, YAP1, YARS1, YBX1, YME1L1, YWHAZ, ZAR1, ZBTB17, ZBTB38, ZBTB48, ZC3H12A, ZEB1, ZFHX3, ZFPM2, ZKSCAN7, ZMAT3, ZMYND10,
ZNF197, ZNF236, ZNF281, ZNF331, ZNF346, ZNF423, ZNRD2, ZSCAN10

Gene set: Central Neuroblastoma
Link: https://www.disgenet.org/browser/0/1/0/C0700095
